Organism: Danio rerio
Source: Gene Ontology annotations
Aspect: biological process
Evidence codes: ISS sequence or structural similarity

Genes annotated directly (1):
- batf (basic leucine zipper ATF-like transcription factor): involved in, ISS

GO term: T-helper 2 cell differentiation
The process in which a relatively unspecialized T cell acquires specialized features of a T-helper 2 (Th2) cell. A Th2 cell is a CD4-positive, alpha-beta T cell that has the phenotype GATA-3-positive and produces interleukin-4.
Identifier: GO:0045064
Parent terms: is a alpha-beta T cell activation involved in immune response; is a T cell differentiation involved in immune response; is a T-helper cell differentiation; part of type 2 immune response
